Organism: Homo sapiens
Source: HGNC gene groups

Members (1):
- USPL1

Gene group: Ubiquitin specific peptidase like  (USPL)
Identifier: HGNC group 988
Parent terms: subgroup of Desumoylases
